Set: U266B1 HAEMATOPOIETIC AND LYMPHOID TISSUE
Species: Homo sapiens
Database: Enrichr library Cancer Cell Line Encyclopedia
Set type: genes highly expressed in a cancer cell line relative to other lines
Resource: https://portals.broadinstitute.org/ccle/home

Genes (322):
ABCD2, ACTRT2, ADAM22, ADAMDEC1, ADM5, ADORA2A, ADORA2A-AS1, AGT, ALLC, AMELY, ANGPTL6, ANKDD1A, ANKRD12, ANKRD23, ARID5A, ARPC5L, ASB16, ATE1, ATP5IF1, ATP6V1G1, BFSP2, BTN2A2, C22orf42, C5orf58, CABLES1,
CALHM1, CAMKK2, CAPN14, CC2D2B, CCDC163, CCDC39, CCER1, CCKAR, CCL4, CCR1, CCR10, CCR2, CD28, CD52, CFAP47, CHI3L1, CHRM3, CLEC1A, CLEC1B, CLEC2L, CLEC7A, CNTN6, COLEC11, CORO6, COX6A2,
COX7B2, CPEB4, CPNE5, CSMD1, CSNK1A1P1, CTAG2, CXXC4, CYTIP, DCC, DDX53, DNAAF1, DNAH7, DNM1P46, EDNRB, EHD3, EIF2AK3, ERICH3, EXD1, EYA2, FAABTP, FAM133A, FAM169BP, FAM185A, FAM209A, FAM209B,
FAM227B, FAM9B, FCRL5, FLJ25758, FMO2, FMR1NB, FOXR2, FRMPD4, FSCB, GABRR2, GARIN1B, GAS2, GLE1, GNAT2, GOLGA6L2, GPHB5, GPR171, GPRC5D, GRIP1, GUSBP11, GUSBP5, H1-6, H2AC17, H2AC4, H3-4,
HBD, HEXA-AS1, HOMER3, HTR5A, HVCN1, HYCC2, ICMT-DT, IFNA21, IFNA5, IFNAR2, IFNLR1, IGHE, IGHV1-2, IGHV1-46, IGKC, IGLL3P, IGLV2-14, IGSF11, IKZF3, IL23A, IL4I1, IL6R, INPP4A, INPP5J, INSR,
IQSEC3, IRF5, ITGA8, ITGB7, IZUMO1, JCHAIN, JSRP1, KCNA2, KCNA3, KCNN3, KCNQ1DN, KIF2B, KLHL6, KNCN, KRT25, LAX1, LDHC, LDLRAP1, LHX8, LILRB3, LILRB4, LIMD1, LINC00470, LINC02961, LOC100128788,
LOC100130700, LOC100130705, LOC100130815, LOC100130856, LOC100131733, LOC100132735, LOC100134713, LOC100287598, LOC100505606, LOC100505681, LOC100505794, LOC100506082, LOC100506130, LOC100506439, LOC100506599, LOC100506686, LOC100506762, LOC100507049, LOC100507114, LOC100507372, LOC100507389, LOC100507501, LOC100507513, LOC100507531, LOC100507562,
LOC100652825, LOC100652954, LOC283194, LOC284749, LOC286083, LOC387895, LOC400236, LOC401321, LOC541472, LOC644714, LOC646762, LOC647107, LOC728175, LOC728485, LOC729296, LRRC39, LRRK1, LRRN1, LRWD1, LSAMP, LY9, MAF, MAGEA1, MAGEB1, MAGEB2,
MAGEB3, MAGEC1, MAGEC3, MAPDA, MDS2, MEF2D, MGAT2, MGC16075, MINDY3, MOV10L1, MRAP, MYCL, MYL2, MYLK-AS1, MYOM2, MYT1L, NDNF, NEB, NKIRAS1, NLRP11, NLRP7, NMRK2, NOBOX, NOVA2, NPAS3,
NT5DC4, OMD, OR12D3, OR52D1, OR5AK4P, OR5V1, OTUD5, P2RX7, PAQR9, PASD1, PATL2, PBXIP1, PDLIM3, PEX5L-AS2, PIM2, PKD1L1, PKHD1L1, PLEKHA8, PLIN1, PLXNA4, PM20D1, PNPLA7, PPM1L, PPP1R16B, PRDM1,
PRDM2, PRDM5, PRKD3, PRKG1, PROK2, PSMA8, RAB36, RASGRP3, RBMY2FP, RBMY3AP, RENBP, RFPL3S, RHEBL1, RNF4, ROR2, RORA, S1PR2, SAGE1, SCAND2P, SCN2A, SCNN1B, SEL1L, SELPLG, SH2B2, SH2D1A,
SLAMF6, SLC25A34, SLC30A8, SLC4A5, SLC5A11, SLCO2B1, SNX18, SPAG5-AS1, SPANXA2-OT1, SPATA31F1, SPINK2, ST6GAL1, ST6GAL2, STAT4, TAS2R41, TCEANC2, TDRD5, TENT5C, TIGD4, TIMD4, TMC1, TMCO5A, TMPRSS15, TMPRSS3, TNFRSF17,
TOR3A, TRBV24-1, TRHR, TSHR, TSSK4, TTC21A, TTL, TUBA3C, TXK, UBE2QL1, UNC13C, USP38, VPS33A, VSTM4, WDR64, WHRN, ZBP1, ZGLP1, ZNF208, ZNF233, ZNF79, ZNF846
